# MIR845 1

Organism: Arabidopsis thaliana
Source: miEAA, miRBase Family precursor

microRNAs (2):
ath-MIR845a ath-MIR845b
